# POU3F2

Organism: Homo sapiens
Source: Enrichr library Transcription Factor PPIs
Set type: proteins that physically interact with the named protein or belong to its complex

Genes (9):
- UBC (ubiquitin C)
- GTF2B (general transcription factor IIB)
- POU3F4 (POU class 3 homeobox 4)
- PRKACA (protein kinase cAMP-activated catalytic subunit alpha)
- PAX3 (paired box 3)
- EP300 (EP300 lysine acetyltransferase)
- SOX11 (SRY-box transcription factor 11)
- TBP (TATA-box binding protein)
- SOX10 (SRY-box transcription factor 10)
